spermatogenic failure 3
Mus musculus, Alliance of Genome Resources disease annotations

A spermatogenic failure that is characterized by autosomal dominant inheritance of nonobstructive asthenozoospermia that has material basis in heterozygous mutation in the SLC26A8 gene on chromosome 6p21.

Identifier: DOID:0070168
Synonyms: non-obstructive azoospermia; nonobstructive azoospermia; SPGF3
Parent terms: is a autosomal dominant disease; is a spermatogenic failure; is a azoospermia
Evidence codes: IEA electronic annotation

Associated genes (2):
- Slc26a8 (solute carrier family 26, member 8): implicated via orthology, IEA based on SLC26A8 (Hsa)
- Srsf6 (serine and arginine-rich splicing factor 6): implicated via orthology, IEA based on SRSF6 (Hsa)
